X-linked spinocerebellar ataxia 1
Rattus norvegicus, Alliance of Genome Resources disease annotations

An X-linked cerebellar ataxia characterized by hypotonia at birth, delayed motor development, gait ataxia, difficulty standing, dysarthria, and slow eye movements that has material basis in hemizygous mutation in the ATP2B3 gene on chromosome Xq28.

Identifier: DOID:0111829
Synonyms: ATP2B3-RELATED DISORDER; Olivopontocerebellar Atrophy, X-Linked; OPCAX; OPCA, X-Linked; SCAX1; X-linked progressive cerebellar ataxia
Parent terms: is a X-linked recessive disease; is a X-linked cerebellar ataxia; is a olivopontocerebellar atrophy; is a Spinocerebellar Ataxias
Evidence codes: IEA electronic annotation

Associated genes (1):
- Atp2b3 (ATPase plasma membrane Ca2+ transporting 3): implicated via orthology, IEA based on ATP2B3 (Hsa)
